GO term: ubiquitin conjugating enzyme binding
Species: Xenopus tropicalis
Database: Gene Ontology annotations
Description: Binding to a ubiquitin conjugating enzyme, any of the E2 proteins.
Identifier: GO:0031624
Parent terms: is a ubiquitin-like protein conjugating enzyme binding
Aspect: molecular function
Evidence codes: IBA biological aspect of ancestor

Genes annotated directly: enables, IBA (21):
siah3, rnf217, rnf14.2, rnf14.3, dcun1d1, siah2, rnf144a, rnf19a, dcun1d5, ube3d, rnf144b, arih2, rnf14.5, siah1, dcun1d2, rnf19b, rnf180, tollip, arih1, rnf14.4, dcun1d3
